Organism: Danio rerio
Source: Gene Ontology annotations
Aspect: biological process
Evidence codes: IBA biological aspect of ancestor

Genes annotated directly: involved in, IBA (7):
arhgap32b, arhgap33, sipa1l1, lzts3a, lzts3b, arhgap44a, arhgap32a

Further genes annotated to more specific terms (1):
- caprin2 (caprin family member 2)

GO term: regulation of dendritic spine morphogenesis
Any process that modulates the rate, frequency, or extent of dendritic spine morphogenesis, the process in which the anatomical structures of a dendritic spine are generated and organized. A dendritic spine is a protrusion from a dendrite and a specialized subcellular compartment involved in synaptic transmission.
Identifier: GO:0061001
Parent terms: is a regulation of neuron projection development; is a regulation of anatomical structure morphogenesis; is a regulation of postsynapse organization
Regulates: regulates dendritic spine morphogenesis
Child terms with annotated genes: positive regulation of dendritic spine morphogenesis (1)
